GP5D
Homo sapiens, Harmonizome dataset DepMap CRISPR Gene Dependency

cell line derived from Colorectal Carcinoma Tumour (Cell Model Passports, SIDM00537)

Link: https://depmap.org/portal/cell_line/ACH-001345
Set type: cell line
Association: gene-cell line associations by sensitivity of cell line to gene knockdown
Measurement: relative cell proliferation

Genes (762):
SPTSSB, BEX1, ZNF37A, OR2L2, RIPOR2, ZNF860, CLGN, RAET1L, OR4S2, OR5M9, AMER1, BBS5, FGG, OR8B4, HTR2C, NARF, MBOAT2, ACTR3B, BMPR2, DENND1B, TCEAL2, ANKMY1, NIBAN2, TMPRSS11A, ELMOD2,
PCYOX1L, SATB2, TSPAN17, DNAJC5B, CIPC, LRG1, OR2T6, TRIM49B, ZNF620, OR10A7, USP45, M6PR, ARHGEF9, EXD1, ADAM21, CCDC102A, OR8G5, CFAP161, CDX2, ACVR1, AXIN2, TGFBR3, OR5T2, MARCHF3, MBOAT1,
TMEM120B, ZIM2, C18orf32, ZDHHC7, PM20D1, OR2AT4, PIDD1, LRRC49, ENTHD1, GNB5, CD46, OR6C65, SPMIP7, OR5M1, OR10AG1, HTR1D, NXN, C4orf33, SCGB3A2, TMEM106B, TAAR6, ROPN1, OR6C70, BHLHE23, OR2A5,
OR5M11, TGIF2LX, ACSL1, OR5M3, MTFR1L, ANKRD30A, MMRN1, NXPE4, KCNH5, ACTR3C, PNP, GML, ECM2, ZP3, ZCCHC18, OR5W2, OR5B3, FHDC1, OR2G3, FAIM, OR5H15, HMG20A, MTHFD2L, TLR2, FBXL16,
ZNF557, AP1S2, CYB5R2, NKIRAS1, SLC39A11, SULF1, CSTA, SORD, OR2W1, CEP112, RPS27L, RGS17, OR8S1, IFIT5, MARCHF4, ATRAID, ZCCHC7, MT1A, PCDH18, DSP, G6PC1, KISS1R, WBP2NL, PLS1, NCF1,
HSDL2, GSTO2, SPATS2L, SSBP4, DPCD, OR1Q1, DEFB135, BTG3, SRPK1, STING1, KIFC1, P4HA3, CAMK1D, EML5, PVALB, OR56B4, ENTPD7, PRMT9, WHR1, MKLN1, DNAJC6, OR4P4, RPEL1, TRMT10B, OR8K5,
ADI1, ST3GAL6, ACAP3, LRP1B, EGFL7, WRN, ZG16B, GHR, PAK3, TPSAB1, SERTM1, WFDC9, MARCHF10, UBXN7, ENTPD4, CNOT6L, SAXO2, CDH12, OR2B2, DEFB128, BLOC1S2, GDAP1, FBXO7, ZBBX, DPY19L4,
AGR2, PIGX, CCDC138, ZNG1A, KPNA5, SLC22A16, CFHR3, GATA6, CCDC122, KRT6A, STXBP4, KDELR3, CALM2, KRTAP19-7, FASTKD2, VSIG1, GAGE12H, GIMAP5, G3BP2, GJA1, MAPKAPK2, PRAMEF1, LYSMD2, FAM133A, SPIRE1,
GSTA5, TEKT1, TXLNG, DENND2C, ZNF181, OR5F1, ZNF699, GCC2, PCSK7, CHMP2B, ANXA2R, ANXA8L1, NHERF4, ABHD5, RANBP3L, OR2T12, RBM26, UGT2B15, CTNNAL1, ZNF354C, RHOU, MAGEH1, JPH2, COQ10B, NCBP3,
IFITM5, FBXW7, SPESP1, ULK3, DECR2, CFAP184, PCNT, GLIS2, DIAPH1, TMEM50A, PLAUR, RAB5A, SLC35F6, DHRS13, USP17L10, CLIP1, EDC3, P2RY14, OR52W1, FOXJ3, CCDC185, PTGES2, ATP5MK, GRIN3B, TNNI3,
OR5AS1, RBM6, HLA-DOB, OR6P1, SLC25A39, CLYBL, PJA1, TEX46, KRTAP22-2, PRAMEF4, CIMIP2A, PTS, TAS2R20, TMED9, CNGA1, OR5T1, CERS5, BMPR1A, GATM, ZNF276, INTU, CEMP1, GSTT2B, DEFB126, F8,
SVIP, UGT1A8, OR4F6, ERGIC2, UBD, SH3YL1, DCP1B, ZNF43, XKR8, ZNF99, IL33R, SLC34A3, R3HDM2, GBP5, CEP350, MT1HL1, HEPH, DMWD, GOLT1A, IFT80, SCARA3, KLC4, BTG2, CD300C, SUMO1,
BMP8B, NDP, TNFSF11, METTL2A, GCA, GALR3, CCNE1, FAP, RPL22L1, AS3MT, OR2AP1, TTLL6, DBNDD1, OR10G9, PNRC2, APOBEC3G, BBS12, OR4D2, SIGIRR, SLFN12, SETD3, CEP295, SMIM15, PHLDA2, PCMTD2,
IFNA8, SLC6A13, DEFB127, NIPSNAP3B, DOK3, CYP2C9, C12orf60, OR8B3, CLXN, TPRG1L, LUZP1, EIF4ENIF1, DIPK1B, ADCY5, OR1N1, VSIG2, EBAG9, IRX4, CDON, CLINT1, CMA1, ZC3H12C, VSNL1, MADCAM1, SYAP1,
HELT, RAB4A, SELENOP, ARID4B, RAD9B, PGAP4, TTLL5, PTBP3, AMER2, MRPL42, RELL1, TMEM17, RBM24, CTNNB1, THUMPD3, SLC39A12, ASPM, MINPP1, VDAC2, NECAP2, JPT1, CMTR2, OR10K1, EYS, OR52A5,
RBM46, HAT1, ANKRD24, CYTIP, LIPI, TNFRSF1B, SAR1B, GOLGA5, PEX11A, ZNF750, GALNT9, ZNF619, BTN3A1, IL9, C1GALT1C1, DNAJC15, CEP104, PRSS58, GABARAPL1, C11orf16, PFN4, OR14C36, FAM177B, KLF4, RAB29,
ZNF385D, PPP3CA, TAFA4, RCN1, KDM4C, CCNYL1, FAM186A, MDGA2, MCCD1, TMOD3, ZNF322, CUBN, OR9G4, CUZD1, GPM6B, STK16, ZNF107, SLN, SMIM20, UVSSA, MPV17L2, SLC17A2, SMIM22, LACRT, AKR1B15,
NF1, NTF4, FERMT1, DSPP, STK3, OTUB1, C5orf15, CELA3A, CSGALNACT2, DENND4C, HSPB3, SCML1, KRTAP4-8, MYNN, TCF7L2, SLC6A6, COL24A1, LRRTM4, GOLM2, OR2T2, VSTM5, SECTM1, KIAA2013, CTSE, NR4A1,
SMAD4, SELENOM, PRKACA, ARG1, EYA1, CLDN6, SPHK1, RNF224, KRTAP8-1, ANGEL1, SUSD1, SLC22A23, PHF21B, FBXO38, FOXK2, NPHP1, APC, TIMM17B, PRAMEF14, BTBD7, GAD1, NT5C2, RLN1, SDC2, SERP1,
TVP23A, UBE2Z, PRODH, ZNF471, EPCAM, CDKN3, DEUP1, CYP2C8, PIGM, GPT, ALDOC, PLK3, LRTM1, FAR2, CXCL10, CYP4F3, IDS, MICA, ULBP2, TCAF1, ATP11C, CAAP1, C1QTNF9, NRXN3, MDM4,
NR2C2, OR13C8, CDCA4, SCRN3, FTHL17, MYOT, NPEPL1, OSBPL1A, ZNF573, OR2D2, SEC31B, SKI, PLEKHN1, RSPH6A, OR52A1, ABHD13, C11orf42, B4GALT7, CCDC61, OR1L4, CARD8, TTC34, FXR1, INS, ACADL,
COA8, BLM, CELF5, TMEM240, TMEM80, ANOS1, TMPRSS13, HROB, IDH2, BACE1, METTL26, DYTN, KNSTRN, SNURF, FBXO16, TPSG1, LAMTOR5, ZMAT4, PDE12, MUC20, RORA, LINS1, ZNF486, DNASE1L1, TUSC3,
GNG8, CXCL3, OR5B17, KAT6B, RHEX, PRKAR2A, PNMA6A, TACC2, TNFRSF6B, NDUFB2, PIAS2, SLC35E2B, PIGY, OR5C1, OPALIN, H1-4, SLFN11, MGARP, RHCG, DPY19L1, PDCD1LG2, CABYR, PASK, MT1X, TMEM71,
TENT4B, LDHC, ZRANB3, DLGAP2, A4GALT, OR2J3, JOSD1, LZIC, OR2B6, DMBT1, VASH1, PPP1R13B, RALGPS1, RASGRF2, PDIA5, WASHC2A, FBXO9, CEMIP, INCA1, ROCK2, LAIR2, SLC25A12, KLHL2, SYCE1, ATG7,
CBL, LRRC45, CEND1, CPTP, AREL1, TMBIM1, USP12, MICOS13, AGRN, ZKSCAN2, TRIM6, METTL8, PACS2, PIGN, ABRAXAS1, PDS5A, KCNJ16, PCDHB15, MCTP2, ABHD16A, SDC1, CEP57L1, CDH1, FABP4, JRKL,
TEDC1, S100A9, XBP1, OLA1, IL5RA, HERPUD2, OR51E1, TSPAN7, SEPTIN14, ODF4, CETN2, LCN15, TEDC2, CLEC18A, CLPX, DEFB132, RNF175, BEGAIN, SREK1, TUBD1, KRT6C, OR2T29, TARM1, PIGS, EBI3,
PWWP3B, MAP1LC3A, MNT, TTF1, DISP1, GALM, AFG1L, GAB4, ANGPT2, GPATCH11, CKAP4, FSCN2, ZNF560, FBLN2, TMSB15A, OR5D16, SPZ1, XRRA1, KCNJ13, CC2D2B, SLC41A1, H2BC18, RUFY1, MYB, P2RY10,
SGCA, OR6C76, SEPTIN10, ICA1, KRIT1, CD27, DAPK3, NDUFA9, KCNK16, EVI2A, MALT1, MTNAP1, CCDC169, SLC35D3, OR1L6, TRIM49D1, TAS2R4, ZNF440, HGF, TMUB1, LIPN, TP53INP1, CELA1, TNFRSF18, COX8A,
TMEM126B, EPHA2, GLOD5, MPDZ, CDK16, ARHGAP8, SLC25A19, ZCCHC10, PAQR4, OR6B3, DCDC2, CDH16, PLN, PABIR2, CDHR4, KRTAP20-2, HINT3, ZBTB6, XAGE3, EIF5AL1, BEND6, ARHGAP33, LGALS2, KLHL18, TMC1,
DRG1, ATP5MC1, FAM185A, PGM2, DEF8, SAMD11, TRAF3IP2, MAP1S, ARL10, GLYATL3, COL6A1, IRF2BP2, IRS2, C19orf25, VLDLR, MRPL44, CATSPERQ, MRPL51, PIGQ, BPIFB2, FLII, POU2AF2, STARD3NL, C8A, TPTE2,
TTC19, QSOX2, RNASE3, PF4, DHX30, AGPAT4, DPH7, FCRL6, WFDC10B, JOSD2, SMIM29, CD109
